# amino acid adenylylation by nonribosomal peptide synthase

Organism: Drosophila melanogaster
Source: Gene Ontology annotations
Aspect: biological process
Evidence codes: IDA direct assay

Activation of an amino acid for incorporation into a peptide by a nonribosomal process, catalyzed by subunits of nonribosomal peptide synthase. The amino acid is adenylated at its carboxylate group (ATP-dependent) then transferred to the thiol group of an enzyme-bound phosphopantetheine cofactor.

Genes annotated directly (1):
- e (ebony): involved in, IDA PMID:12900414

Identifier: GO:0043042
Synonyms: amino acid adenylation by nonribosomal peptide synthase; amino acid adenylation by NRPS
Parent terms: is a amino acid activation for nonribosomal peptide biosynthetic process
